Organism: Danio rerio
Source: Gene Ontology annotations
Aspect: biological process
Evidence codes: IBA biological aspect of ancestor

Genes annotated directly (1):
- si:ch211-266g18.10 (si:ch211-266g18.10): involved in, IBA

GO term: regulation of cardiac muscle cell membrane potential
Any process that modulates the establishment or extent of a membrane potential in a cardiac muscle cell (a cardiomyocyte). A membrane potential is the electric potential existing across any membrane arising from charges in the membrane itself and from the charges present in the media on either side of the membrane.
Identifier: GO:0086036
Parent terms: is a regulation of membrane potential
